# Brain Stem Neoplasms

Organism: Homo sapiens
Source: Comparative Toxicogenomics Database

Marker or mechanism genes (4):
- CDK4 (cyclin dependent kinase 4): PMID 24098593
- CDK6 (cyclin dependent kinase 6): PMID 24098593
- CDKN2A (cyclin dependent kinase inhibitor 2A): PMID 24098593
- PPM1D (protein phosphatase, Mg2+/Mn2+ dependent 1D): PMID 24880341

Identifier: MESH:D020295
